Organism: Homo sapiens
Source: Probes & Drugs

Targets (12):
- KCNA2 (potassium voltage-gated channel subfamily A member 2): biochemical pActivity 6.6; cellular pActivity 6.35
- KCNA5 (potassium voltage-gated channel subfamily A member 5): biochemical pActivity 7.35; cellular pActivity 6.26
- KCNA4 (potassium voltage-gated channel subfamily A member 4): biochemical pActivity 7.12; cellular pActivity 6.77
- KCNA6 (potassium voltage-gated channel subfamily A member 6): cellular pActivity 6.89
- KCNMA1 (potassium calcium-activated channel subfamily M alpha 1): biochemical pActivity 5.82
- KCNN1 (potassium calcium-activated channel subfamily N member 1): biochemical pActivity 5.3
- KCNA3 (potassium voltage-gated channel subfamily A member 3): blocker; biochemical pActivity 8.7; cellular pActivity 8.0
- KCNN4 (potassium calcium-activated channel subfamily N member 4): biochemical pActivity 5.0; cellular pActivity 5.0
- KCNA7 (potassium voltage-gated channel subfamily A member 7): biochemical pActivity 7.01
- KCNN2 (potassium calcium-activated channel subfamily N member 2): biochemical pActivity 5.3
- KCNA1 (potassium voltage-gated channel subfamily A member 1): biochemical pActivity 7.19; cellular pActivity 6.6
- KCNH2 (potassium voltage-gated channel subfamily H member 2): biochemical pActivity 5.3

Compound: PAP-1
